Drugs and their targets in the Therapeutic Target Database (DSigDB)
Organism: Homo sapiens
Each line gives the genes, then the name.

inhibitor of F2 -> Cyclotheonamide E5
inhibitor of F2 -> Methyl 2-amino-3-phenylpropanoate
inhibitor of F2 -> CHEMBL415370
inhibitor of F2 -> BENZOTHIAZOLE
inhibitor of F2 -> proline scaffold, 26
inhibitor of F2 -> AC-(D)PHE-PRO-BOROHOMOLYS-OH
multitarget of F2, F10; inhibitor of F2, F10; drug s of F2, F10 -> DCL000233
antagonist of F2R; drug s of F2R -> Vorapaxar
inhibitor of F2R -> SCH-205831
inhibitor of F2RL3 -> AGN-PC-0MZBON
inhibitor of F2RL3, ITGB3 -> CHEMBL129921
inhibitor of F5 -> phenylmercury(1+)
inhibitor of F7, F2 -> benzylamine 5
inhibitor of F9 -> CHEMBL598385
inhibitor of F9 -> CHEMBL598170
inhibitor of F9 -> CHEMBL591931
inhibitor of F9 -> CHEMBL598191
inhibitor of F9; drug s of F9 -> VP-14637
inhibitor of F9, F10 -> SN-429
inhibitor of F9, F10, F2 -> g-carboxyglutamic acid
inhibitor of FAAH; drug s of FAAH -> thiopental
inhibitor of FAAH -> CHEMBL598343
inhibitor of FAAH -> BMS-1
inhibitor of FAAH -> CHEMBL598572
inhibitor of FAAH -> 2-Fluoropyridine-5-boronic acid
inhibitor of FAAH -> CHEMBL487317
inhibitor of FAAH -> N-(2-iodoethyl)linoleoylamide
inhibitor of FAAH -> 1,4-bis(malimido)xylene
inhibitor of FAAH -> 1-DODECANOL
inhibitor of FAAH -> 4-Cyanophenylboronic acid
inhibitor of FAAH -> CHEMBL512224
inhibitor of FAAH -> CHEMBL509376
inhibitor of FAAH -> bromoenol lactone
inhibitor of FAAH -> CHEMBL485689
inhibitor of FAAH -> Benzofuran-2-boronic acid
inhibitor of FAAH; drug s of FAAH -> propofol
inhibitor of FAAH -> Linoleamide MEA
inhibitor of FAAH -> PF-622
inhibitor of FAAH -> Phenmedipham
inhibitor of FAAH -> CHEMBL597923
